Organism: Gallus gallus
Source: Gene Ontology annotations
Aspect: molecular function
Evidence codes: IBA biological aspect of ancestor; IEA electronic annotation

Genes annotated directly (5):
- ALKBH1 (alkB homolog 1, histone H2A dioxygenase): enables, IEA; IBA
- ALKBH2 (alkB homolog 2, alpha-ketoglutarate dependent dioxygenase): enables, IEA; IBA
- ALKBH3 (alkB homolog 3, alpha-ketoglutaratedependent dioxygenase): enables, IEA
- ALKBH4 (alkB homolog 4, lysine demethylase): enables, IEA
- FTO (FTO, alpha-ketoglutarate dependent dioxygenase): enables, IEA; IBA

GO term: broad specificity oxidative DNA demethylase activity
Catalysis of the reaction: a methylated nucleobase within DNA + 2-oxoglutarate + O2 = a nucleobase within DNA + formaldehyde + succinate + CO2. Catalyzes oxidative demethylation of the DNA base lesions N1- methyladenine, N3-methylcytosine, N1-methylguanine, and N3- methylthymine. Can also act of RNA.
Identifier: GO:0035516
Synonyms: 2-oxoglutarate-dependent DNA demethylase
Parent terms: is a 2-oxoglutarate-dependent dioxygenase activity; is a DNA demethylase activity
